adherens junction maintenance
Caenorhabditis elegans, Gene Ontology annotations

The maintenance of an adherens junction. An adherens junction is a cell-cell junction composed of the epithelial cadherin-catenin complex at which the cytoplasmic face of the plasma membrane is attached to actin filaments.

Identifier: GO:0034334
Parent terms: is a adherens junction organization; is a cell-cell junction maintenance
Aspect: biological process
Evidence codes: IBA biological aspect of ancestor; IMP mutant phenotype

Genes annotated directly (2):
- ulp-2 (Ubiquitin-like protease 2;Ubiquitin-like protease family profile domain-containing protein): involved in, IMP (happens during cellular response to mechanical stimulus; happens during morphogenesis of embryonic epithelium) PMID:26412237
- afd-1 (Afadin;FHA domain-containing protein;PDZ domain-containing protein): involved in, IBA
